Transcription factor: HIC2 (HIC ZBTB transcriptional repressor 2)
Species: Homo sapiens
Database: ChEA3 tissue library, hematopoietic
Content: genes co-expressed with the factor in samples of this tissue

Co-expressed genes (300):
TRBV20-1, PKP3, MAGEA9B, COLGALT2, KISS1R, YDJC, OPLAH, TMUB1, FOXL2, OR2W6P, MAGEA12, RP13-77O11.8, SSX15P, SEPTIN5, ACVR2B, LONP1, REEP6, GAGE2A, CTC-360G5.8, GAGE12F, GAGE12G, SLC4A2, PRAME, ROR2, VARS1,
HMGA1P1, RPL23AP23, ALDH1A2, HOXB9, GAGE2E, MAGEA2, ABCB10P3, ARVCF, ITPKA, AGTPBP1, DUSP13B, GAGE12C, GAGE12D, FLNC, CELSR2, CBS, PYCR1, SESN2, ICAM5, DDIT4, MAGEA6, MAGEA2B, SYNGR3, MSS51, HMGA1,
NOTUM, RP11-805F19.4, KLK13, DVL1, ECI1, FGF21, RAC3, SOHLH1, LINGO1, SLC25A1, GRIN2D, AC079741.2, LTBP4, MAGEC1, HEPH, MAGEA3, KCNH2, USP20, ASNS, FDXR, HAPLN2, METTL9, OR8G5, TRIB3, GBX2,
CHCHD10, GJD3, ESRRA, CHAC1, GOLGA2P7, CD164L2, ABCB10P4, RHOXF2, GDF15, RFPL4B, AARS1, HJV, CTAG2, UBE2S, ARHGAP39, CCDC116, RP11-419C19.3, IQSEC2, ATF5, MED15, P2RY10, PIM1, MYRF, HIRA, MAPK15,
JAG2, PHF19, ZNF836, CCDC71L, CICP23, DGCR2, ADAMTS14, ZBED10P, CDT1, GS1-600G8.4, SEPTIN8, VCX3B, RP11-419C19.1, HDGFL1, RANBP1, RPS2, TMEM54, VCX3A, SLC25A24P2, RP11-622O11.5, SERPINC1, NOC2LP1, RP11-883G10.1, NCOR1P2, UBE2SP2,
ZNF598, AC018641.7, ATXN2L, CCNO, CDY4P, CBARP, CSPG5, SNCG, SDF2L1, OR2AT4, CTXN1, MFHAS1, AC012512.1, ELK1, PKMYT1, MAGEB1, CIMAP1D, CYP2F2P, LMTK3, FOXA2, ATXN3L, HBZP1, SNTA1, NOC2L, ABCA3,
BCL2L12, RP11-152F13.10, CSAG4, AMH, SLC1A5, ENDOG, OR51B4, PLXNA1, BBC3, MAGEA1, RP11-567O18.1, CDC34, KSR1, PCSK4, DYNC2I2, ARHGEF25, C19orf81, HK1, PRRC2A, ZNF777, TRAV10, MTSS2, DBF4P1, BAG6, RP11-555K2.2,
LA16C-60H5.7, UBAC1, FOXD3, EEF2KMT, FOXA3, RP11-496I2.5, GTPBP2, SNUPN, ADAMTSL4, KLHL17, RP11-536P16.5, CCDC106, RP11-357K9.2, CDC45, ZNF681, PASD1, SACK1H, GDF2, AC234582.2, ERICH2, AC004556.1, CPZ, GAGE13, RNF187, IGF2BP1,
SUMO1P3, TP73, RABL6, MYO1D, TBX18, KRABD3, B4GALNT4, RP11-86K22.1, ARHGAP6, COMTD1, KRT8P11, RP11-31H15.2, EEF2, OR52D1, CPLANE2, MAGEB16, SIX5, FGFR3, GAL, CDC42EP1, HSF1, MYBPHL, DLX1, STK40, MIMS3P,
B4GALNT1, TTLL12, NFKBIL1, RBMXL3, LSR, RP6-186E3.1, TRADD, RP11-402P6.12, SCRIB, PCYT2, TRAF7, ASNSP1, PLCD1, KIF2C, TRAF4, SCYL1, OR7E12P, KRT19P1, CSAG3, OR8G3, GFY, AGAP3, JOSD1, MAGEB2, TRAP1,
WBP1LP11, PDAP1, UBE2M, NSMF, GPR68, RNASEH1P2, MDK, PIEZO1, MFN2, ATAD3A, POLRMT, STAR, RBM42, NACC1, PSMD3, ABL1, FSCN1, FOLR1, TMEM247, RP11-259P6.3, HYOU1, CSAG1, NELFB, IQCF6, CIZ1,
NDOR1, ST6GALNAC1, CPED1, BCAN, AP2A1, PKD1P5, ISYNA1, CNOT3, KLC2, SLC7A5, HMX3, TUFMP1, SLC35G6, NAA11, CARM1, SEMA4C, RNASEH1P1, VCX2, RP11-46I8.1, AGRN, YIF1B, RP11-343C2.11, SPDYC, SPTBN2, DAZAP1
